Organism: Homo sapiens
Source: ChEA3 tissue library, adipose
Content: genes co-expressed with the factor in samples of this tissue

Co-expressed genes (300):
HOXD11, RP11-57B24.1, NUSAP1, NPPB, HS3ST6, CDT1, DTL, UBE2T, ASF1B, E2F1, CTD-2116N17.1, HMSD, CAB39P1, CENPU, GBX2, TYMS, CDK1, MCM4, ZNF488, PTTG1, AC006011.4, ATAD2, MCM2, ELOVL2, MYBL2,
HMMR, TRIM15, TROAP, CENPM, TP73, DEPDC1, RAD54L, ZNF732, TCF19, TAF7L, PBK, NKX2-5, RP11-248C1.4, NCAPD2, KIF11, SMIM45, LHX3, ZNF367, MELK, ANKRD2, CEP55, ENO2, CKAP2L, RFC5, PRC1,
FOXM1, MCM5, TTK, CDC6, UBE2C, RIBC2, ORC1, CENPS-CORT, CCNB2, GTSE1, CCNE2, MKI67, SMC4, CD70, HASPIN, ZNF849P, PLK4, RAD51AP1, FANCA, KIF2C, NEIL3, BUB1, POLA2, ZWINT, E2F8,
RRM2, PIANP, GPR19, FBXO5, BTG4, KIF15, WDHD1, SPAG5, FSTL1, AC009133.22, MLNR, RPL13AP20, RFC2, SKA3, GPR87, SUSD3, CCL3L1, CKAP2, CDC20, EME1, NEK2, MICB, KIF23, RAD51, KIFC1,
RMI2, KIF20B, GAPDH, CENPK, TEX15, FANCI, SYT10, RHBDL3, RP11-212D19.4, NACAD, CDCA8, KIF14, UBA52P6, TFDP1, FOXL2, ARL2BPP10, GINS2, PLK1, TPX2, RP11-305M3.2, KPNA2, NCAPG, ALG1L7P, CSE1L, RP11-350O14.18,
SMIM11P1, BLM, POLE2, TACC3, BNIP3P6, APOBEC3C, RRM1, MASTL, NTAN1P3, CENPF, SACK1D, KNSTRN, RP11-466P24.5, STMN1, CDC45, KIF18A, DDIAS, RBBP8, ANLN, KRT18P23, CDC25A, DYNC2I2, RPL12P40, MIF, CCL7,
MCM10, TUBG1, AURKA, SGO2, KHDC1L, CENPE, RP11-146F11.2, RP11-296L22.7, RUMY3, NCAPD3, WDR54, RP11-564D11.3, TMEM270, NEMP1, CHST14, MCM3, CDCA7L, PRR11, GCK, ERFE, CTD-2377D24.2, CERS1, PXDN, AC024162.2, TOP2A,
NUF2, NIPAL4, PIP5K1A, CENPO, HJURP, FAM111B, JPT2, CENPA, ACTB, RP1-85D24.1, TK1, RP11-381E24.1, SLBP, MCM6, CAPSL, RACGAP1, MYL6P1, RP11-197P3.1, CCNA2, CDK2, PIMREG, C21orf58, KRT18, C1QL4, TRIP13,
SNX18P27, PRIM1, RP5-860F19.8, FANCG, OXCT2, CDKN3, RP1-172N19.4, TICRR, RDM1, GPR3, KIF4A, GMPS, KIF24, CHRNA3, TPI1, ERCC6L, CDC25C, KLF17P2, RPL29P19, PCNA, CDCA5, CIT, CHRM4, DLGAP5, DEK,
RP4-655L22.4, CDC7, ECT2, CDIP1, RAD54B, ASPM, KIF20A, ATP5MFP1, ITM2C, C1QL1, LMNB1, CLSTN1, SLC35E1P1, RBL1, RFC4, RPL35P8, GMNN, CDCA7, ESPL1, BUB1B, RHEBL1, LIG1, TMEM106C, NRM, MSH2,
POC1A, PARPBP, KIF18B, CCHCR1, LOXL2, FEN1, DIAPH3, AC009274.6, RP1-89D4.1, ENO1P2, GANAB, RP11-123J14.4, RUMY2, RPL17P44, ADGRG6, FAM169A, FOXE1, ACRV1, INCENP, CTB-113I20.1, CMTM1, MPP2, RP11-566K11.2, LAMA1, EFNB3,
TUBA1B, EPS8L2, KCNAB3, RP11-97O12.3, PSRC1, PDLIM1, NT5DC4, CDCA4, HELLS, DYNLL1P7, DHDH, KNL1, PKMYT1, DBF4, TEDC2, AC015977.5, OXCT2P1, TNFSF18, CFAP144, KB-1042C11.1, RPL35AP21, NCAPG2, ZWILCH, RP13-685P2.7, PHF19

Transcription factor: HOXD10 (homeobox D10)
